Organism: Homo sapiens
Source: ChEA3 tissue library, hematopoietic
Content: genes co-expressed with the factor in samples of this tissue

Co-expressed genes (300):
CIMAP2, ERC2, RPL31P47, RIPK4, RP11-453E17.4, ZNF823, CH17-385C13.2, AP002884.2, ITM2BP1, USP2, RP11-526D8.7, TEX12, CCDC68, RP11-449H3.3, PRB2, MTMR10, OSR1, GOLT1B, PRB3, CBLL1, TMEM67, RPL23AP58, EIF2AK4, TRPC6, CHKB-CPT1B,
STARD4, UCN, GDAP2, GDPD2, LNPK, ABCC6P1, B3GLCT, NUP153, CERT1, RP11-544O24.2, LHFPL6, FN3KRP, LRRC37A14P, RP11-15E18.5, UBR7, ZNF254, RAMP1, GDE1, MTFR1L, TGFB1I1, AC087350.1, VPS35L, RP11-305O4.2, AQP11, GFOD1,
CDK5R1, ANKRD18B, IBA57, MBD1, GBP3, FRYL, GPAT3, RFC3, HDAC6, FAM199X, ZSCAN10, PJA2, RPL23AP34, RP11-115C21.4, APOM, DMRTC1B, DMRTC1, RP11-182I10.2, AP1M2, RP11-680G24.4, NR2C2, CARD18, NAF1, ZNF479, ADSS1,
COQ10A, TMEM147, C3orf62, CTA-215D11.4, FAM86C2P, BMPR1B, KLF12, SPATA2, THADA, WDR25, ZNF595, RBM43, RP11-90P5.1, MGAT1, ZDHHC8BP, CEACAM4, AL109923.1, AC068657.2, HENMT1, TMEM167A, SLC2A3P1, FAM204A, CLIC2, SBSPON, RP11-272G22.3,
RPL12P26, CAPN8, CDIP1, DDX27, PHACTR4, MIDEAS, PARP4P2, KCMF1, RP11-340I6.5, OTUD3, MYH11, PPM1B, ANXA11, ANKRD18A, EEF1E1-BLOC1S5, DNASE2, ZNF672, PI4K2A, NEK8, GLS, TMEM14A, EIF2S1, ING4, FGF9, ABCC6,
ZFC3H1, BZW1P2, HABP4, TYW3, TSPAN2, IMPDH1P10, ZNF410, ICAM2, DHX40, KIAA0232, SLC39A6, ZNF586, BUB1, NOG, NLGN2, BMS1P16, SETDB1, NKAIN2, ZBTB8OSP1, PEBP1P3, AC013262.1, SLC10A1, H2AZ2, DNAJC18, SNTG2,
KIF23, LRRC8A, EIF5P1, ITCH, ANGPTL7, CDH4, C8orf58, TRIM2, CDC42BPB, HOXB6, POLG2, CCDC149, CICP12, ZNF112, ACVR2B, EEF1B2P3, FAM169A, ATP2B4, RNF217, FBXO17, MLLT3, QRICH2, POLE3, IRGQ, IGHJ2P,
CABLES2, FRMD1, FILIP1L, RAPGEFL1, NRM, WBP4, NLRX1, NPM1P32, WNT10A, NAALADL1, TECR, KASH5, ARGFX, CALCOCO2, OR6R2P, GADD45A, APPL2, MRPL42P3, ZNF679, AGL, PDSS1, OR8S1, FBXO38, FAM86DP, HAUS2,
ZBTB37, USP29, UBAP2L, SLC25A28, HTR2A, DNAJC7, MFAP3L, HTATIP2, CENPB, OPRK1, IGSF1, RAB33B, CDH7, SLC12A5, SKIC2, RLF, SNX10, ASB7, ZDHHC12, ZNF331, CPT1B, TNFSF9, CPXM2, OSBPL8, RP11-157L3.11,
RPL23AP27, CCS, AKAP13, RPL30P16, CAVIN4, TMEM267, ZNF876P, CTD-2282P23.1, PPP1R11, ANKRD28, ADGRA3, RPL23AP95, TRAPPC6A, ARMH1, AC097374.2, DRAM2, NPM1P10, DDX3P3, HEATR4, TUSC1, NPIPA3, ZNF781, EPG5, EXOC3L4, GK,
THNSL2, FIGN, ABI1, DUXAP9, RP3-461F17.3, SLC2A13, MYH7B, MBOAT4, TDRD7, RPL23AP96, LRRC37A2, LZTS1, SUSD6, NUDCD2, ZNF843, RPGR, ASZ1, C3orf86P, CASC3, LEP, ANAPC15, PHF6, RP11-760D2.12, POFUT4, IGHJ3,
PIWIL2, SEPSECS, METTL18, LIPA, ZNF14, BCLAF1, VN1R2, TUT4, RP1-292B18.1, C9orf43, BMP7, SEMA6D, EMG1, METTL5, HEXB, VRTN, MYG1, CEP126, TEKT4P2, WDR49, CCDC102B, PAMR1, TTBK2, DSG2, FBXO11

Transcription factor: ARID3C (AT-rich interaction domain 3C)
